sodium ion binding
Canis lupus familiaris, Gene Ontology annotations

Binding to a sodium ion (Na+).

Identifier: GO:0031402
Synonyms: Na+ ion binding
Parent terms: is a alkali metal ion binding
Aspect: molecular function
Evidence codes: IEA electronic annotation

Genes annotated directly (3):
- SLC34A2 (solute carrier family 34 member 2): enables, IEA
- TDG (thymine DNA glycosylase): enables, IEA
- SLC6A4 (solute carrier family 6 member 4): enables, IEA
